# AHCTF1 (AT-hook containing transcription factor 1)

Organism: Homo sapiens
Source: ChEA3 tissue library, lymphatic
Content: genes co-expressed with the factor in samples of this tissue

Co-expressed genes (300):
RANBP2, TNKS2, NUFIP2, CAND1, TRIP12, ARFGEF1, PPP6R3, AFF4, BPNT2, ZFYVE16, GTF2A1, PIK3C2A, SLK, SECISBP2L, MIB1, DICER1, MGA, ICE1, HECTD1, MAN1A2, RALGAPB, TPR, NUP205, SPAG9, HEATR1,
UTP20, PANK3, RBM27, ECPAS, RGS17, FAM20B, MTR, RNF169, ATP11B, UBR5, ANKIB1, EXOC6B, GTF3C4, QSER1, XPO4, SMAD4, DYNC1H1, PSME4, ARHGAP5, TTC3, ZYG11B, STRN, MAGI3, ANAPC1, PURB,
TRIP11, USP25, EIF2AK4, LMAN1, NF1, RB1CC1, KIF5B, NAA25, KIDINS220, APC, ZC3H11A, ZBTB41, DPY19L3, TMTC3, TOR1AIP2, GOLGA4, PTAR1, GOLGA3, GPSM2, EDEM3, TASOR2, ERBIN, PDZD8, SP3, CLASP2,
SACS, GCFC2, RIF1, ICE2, SLC35F5, ARHGEF12, STAM2, ANKRD28, PKN2, GOLGB1, ATP8B1, ITCH, DIS3, CHD6, CLTC, FAN1, GPD2, IBTK, FKTN, KIAA1143, PTPDC1, SKIC3, ITGAV, ZNF510, SLC4A7,
BRWD1, KLHL9, ANKRD61, NDUFS1, WDR3, MED13, CARNMT1, SLC30A1, USP34, MDN1, CHD8, ZNF148, RDX, RALGAPA1, TMEM65, DCAF16, ZNF616, VPS54, MCMBP, KIF1B, MLH3, ITPRID2, VPS13D, TNKS, ZBTB37,
UBQLN1, TUBB8P1, AHNAK, NUP98, ZNF695, WDR43, ANKRD17, CAMSAP2, KIF3B, PURA, PEX13, PCDHB13, PTPN11, SCAF8, BBX, ZFYVE9, FHIP2A, ZNF623, FRYL, FAM135A, FNBP1L, ATMIN, TNPO1, USP33, GSK3B,
ZFP91, CPLANE1, OSBP, KTN1, ACER2, PDS5A, RYK, PCM1, USP24, DNAJC13, ZNF91, PRKAR2A, PICALM, SELENOI, DNM1L, ZZZ3, GSPT1, ZNF189, KLHL24, EPRS1, INTS2, LRP6, ZNF678, CACUL1, UBR3,
KLHL11, PLCG2, DENND4C, HIPK3, ROCK2, NAA30, ZFR, PBRM1, HLCS, SAMD13, OPA1, DOP1A, EIF4B, SENP6, NUDT19P5, TMTC2, NUCKS1, ADAM17, BAZ1B, FKBP14, UGGT1, SLC30A7, DMXL1, CEP350, SCARB2,
INO80, TBC1D23, CEP295, BMPR2, SLC9D1, BIRC6, AGFG1, COPB1, AP1G1, ATL3, DST, KDM3B, SP1, RLIM, GPATCH2, DGKH, CDK17, FER, YOD1, APPL2, DDX21, TMED7, DHX36, UBE3A, ZNF451,
CCNT1, WDR36, TRIM33, AC104058.1, GSR, TAF2, SLC26A2, MTMR12, RP11-568G11.4, CHML, PDLIM5, HHIPL1, DIAPH2, TJP1, USP22, WDR35, YES1, WAPL, APPBP2, STT3B, ALMS1, ATG2B, ZHX1, NUP133, FASTKD2,
NRAS, SMC5, DNAJC10, RBM15, PCDHGB3, TIGD1, VIRMA, ACAP2, FBXO30, EGLN1, HACD3, RALGAPA2, PREPL, DYNC2H1, DYRK1A, MAN2A1, MAP1B, NRSN1, RP4-593M8.1, TMEM248, MFAP3, ZDHHC23, BTBD1, DLG1, CDYL,
ZNF12, ZNF124, PLEKHA5, IPO8, FAM199X, MACF1, RBM15B, AF196972.3, ANO6, VPS13A, UGGT2, ACSL4, TEX10, MKLN1, ATP7A, GALNT1, SUDS3, BLTP2, RAVER2, RAPGEF2, COG3, TGFBRAP1, TMEM181, PIK3CA, TTC21B
